Disease: argininosuccinic aciduria
Species: Homo sapiens
Database: GenCC gene-disease validity submissions
Identifier: MONDO:0008815

Genes (1):
- ASL (argininosuccinate lyase): definitive (autosomal recessive, Ambry Genetics); definitive (autosomal recessive, ClinGen) PMID:2263616 PMID:4732887; strong (autosomal recessive, Labcorp Genetics (formerly Invitae)) PMID:207900 PMID:2263616; definitive (autosomal recessive, Myriad Women's Health); 4 more
